Organism: Homo sapiens
Source: DSigDB
Evidence: text mining of abstracts

Genes named with it (15):
- AMBP (alpha-1-microglobulin/bikunin precursor): PMID 24091000, 22477833, 22749057, 23954065, 24243288, 23057307
- CYLD (CYLD lysine 63 deubiquitinase): PMID 22733062, 19889896, 24808675, 20885345, 20966575, 22122390
- EFEMP2 (EGF-like fibulin extracellular matrix protein 2): PMID 22554004, 23333953, 20644314, 20568529, 22985886, 24792837
- EMP1 (epithelial membrane protein 1): PMID 22364716, 24924662, 22036250, 21467759, 21624231
- IGLL2P (immunoglobulin lambda like polypeptide 2, pseudogene): PMID 21923603, 20647645, 21137655, 21669056, 23043834
- IGLL3P (immunoglobulin lambda like polypeptide 3, pseudogene): PMID 21041503, 24091000, 21162783, 22096133, 20647645
- IMMP1L (inner mitochondrial membrane peptidase subunit 1): PMID 23836186, 21917010, 20606062, 22041508, 20960935, 22668859
- KSR1 (kinase suppressor of ras 1): PMID 22942699, 22247847, 20965916, 20464138, 23514354, 23279815
- REG3A (regenerating family member 3 alpha): PMID 22230856, 23219246, 24031953, 22668859, 20086158, 24908928
- REM1 (RRAD and GEM like GTPase 1): PMID 22209695, 22908160, 21703769, 20696873, 22348803
- RHO (rhodopsin): PMID 22134598, 21805955, 23430175, 23964189, 24805188, 21191447
- SERPINF2 (serpin family F member 2): PMID 24353625, 20202346, 24213195, 21731967, 24708843, 24684983
- SLC9A6 (solute carrier family 9 member A6): PMID 22684972, 23742849, 23526277, 20517823, 20890813, 22987263
- SUMF2 (sulfatase modifying factor 2): PMID 21415040, 23118475, 22419799, 21917010, 20885345, 22403422
- VIM (vimentin): PMID 20644314, 23219246, 24574283, 21645522, 24031953, 21707312

Compound: ceftazidime
